GO0030315 t tubule
Mus musculus, miEAA, miRWalk GO mature

microRNAs (25):
mmu-miR-223-3p mmu-miR-136-5p mmu-miR-340-5p mmu-miR-26a-5p mmu-miR-425-5p mmu-miR-15a-5p mmu-miR-19b-3p mmu-miR-9-5p mmu-miR-298-5p mmu-miR-301b-3p mmu-miR-297a-5p mmu-miR-324-3p mmu-miR-362-5p mmu-miR-190a-5p mmu-miR-34b-5p mmu-miR-541-5p mmu-miR-30e-5p mmu-miR-24-3p mmu-miR-145a-5p mmu-miR-205-5p mmu-miR-29b-3p mmu-miR-7b-5p mmu-miR-149-5p mmu-miR-17-5p mmu-miR-181a-5p
